microRNA: gga-miR-1744-5p
Species: Gallus gallus
Database: miRDB v6.0
Method: targets predicted by MirTarget, scored from 50 to 100; a score above 80 is most likely real

Predicted targets, score 80 to 90 (89):
ABAT, ACTR2, ADAMTSL1, AGBL1, ANKRD13D, APPL2, ARFGAP3, ARHGEF5, ATG4A, BBS4, BECN1, BFSP1, C1QL3, C2CD2, CA4, DGKD, DIAPH2, DPP9, DUSP3, EGFR, EMC6, EPS8L2, EXOC5, FAM167A, FAM219A,
FGFR2, FIGN, FRMD4A, GRIA1, IL22RA2, IPPK, KCND3, KLHL40, LGALS1B, LOC121106449, LRCH1, MC3R, MDM4, MTMR8, NCOA6, NF2, NFASC, NPR3, NR6A1, OSBPL3, OSBPL8, OXCT1, PCNX4, PEX13, PEX5L,
PLAA, PLBD1, PLEKHA5, PLEKHD1, POU2F1, PPP1R14C, PRKD3, RAB11FIP4, RALA, RBM12, RFLNA, RIMS4, SERAC1, SLC17A5, SLC25A25, SLC31A1, SLC7A6OS, SORL1, SPATA13, ST8SIA5, SYT13, SYT14, SYTL3, TRADD, TRIM32,
TRMT9B, TSHZ2, TSNARE1, TTI2, TTLL1, TWNK, TXLNB, UBP1, USP46, VAMP4, WBSCR17, YOD1, ZNF608, ZSWIM6

Predicted targets, score 90 to 100 (36):
- ACSBG1 (acyl-CoA synthetase bubblegum family member 1)
- ANK3 (ankyrin 3)
- AQP4 (aquaporin 4)
- BHLHE23 (basic helix-loop-helix family member e23)
- C3H8ORF80 (chromosome 3 open reading frame, human C8orf80)
- CAPN6 (calpain 6)
- CCDC9B (CCDC9B coiled-coil domain containing 9B)
- CLCN6 (chloride voltage-gated channel 6)
- CRTC1 (CREB regulated transcription coactivator 1)
- DOCK5 (dedicator of cytokinesis 5)
- GDI1 (GDP dissociation inhibitor 1)
- IGDCC3 (immunoglobulin superfamily DCC subclass member 3)
- IGFBP2 (insulin like growth factor binding protein 2)
- KCNH8 (potassium voltage-gated channel subfamily H member 8)
- KCNK9 (potassium two pore domain channel subfamily K member 9)
- LSM11 (LSM11, U7 small nuclear RNA associated)
- MAML3 (mastermind like transcriptional coactivator 3)
- MAPRE1 (microtubule associated protein RP/EB family member 1)
- MED21 (mediator complex subunit 21)
- MFSD14A (major facilitator superfamily domain containing 14A)
- NCOA7 (nuclear receptor coactivator 7)
- NDST2 (N-deacetylase and N-sulfotransferase 2)
- NPLOC4 (NPL4 homolog, ubiquitin recognition factor)
- PAK3 (p21 (RAC1) activated kinase 3)
- PCASP2 (paracaspase 2)
- PGBD5 (piggyBac transposable element derived 5)
- PICALM (phosphatidylinositol binding clathrin assembly protein)
- RAB21 (RAB21, member RAS oncogene family)
- RC3H1 (ring finger and CCCH-type domains 1)
- RHBDL3 (rhomboid like 3)
- SLC45A2 (solute carrier family 45 member 2)
- SLC6A1 (solute carrier family 6 member 1)
- TMEM47 (transmembrane protein 47)
- ZBTB43 (zinc finger and BTB domain containing 43)
- ZMAT4 (zinc finger matrin-type 4)
- ZNF652 (zinc finger protein 652)

Transcript models since retired from RefSeq, score 80 or more (125):
- XM_004935338
- XM_004937583
- XM_004937722
- XM_004937723
- XM_004937725
- XM_004937731
- XM_004938021
- XM_004942075
- XM_004944356
- XM_004947944
- XM_004948063
- XM_004949031
- XM_004949224
- XM_004949225
- XM_004949695
- XM_015274100
- XM_015277946
- XM_015278046
- XM_015279125
- XM_015279759
- XM_015279914
- XM_015279926
- XM_015280210
- XM_015280734
- XM_015280738
- XM_015280742
- XM_015280746
- XM_015281666
- XM_015281831
- XM_015281832
- XM_015281833
- XM_015281836
- XM_015281838
- XM_015281918
- XM_015283165
- XM_015283854
- XM_015283857
- XM_015283859
- XM_015283860
- XM_015284514
- XM_015284515
- XM_015285599
- XM_015287588
- XM_015287913
- XM_015288066
- XM_015288072
- XM_015288329
- XM_015288462
- XM_015288542
- XM_015288544
- XM_015288545
- XM_015288794
- XM_015288799
- XM_015288805
- XM_015288813
- XM_015289354
- XM_015289435
- XM_015289573
- XM_015289790
- XM_015289791
- XM_015289832
- XM_015290461
- XM_015290471
- XM_015290532
- XM_015290534
- XM_015290535
- XM_015290536
- XM_015290537
- XM_015290538
- XM_015290539
- XM_015290540
- XM_015290541
- XM_015291310
- XM_015291870
- XM_015291876
- XM_015291883
- XM_015291886
- XM_015291892
- XM_015291896
- XM_015291903
- XM_015291912
- XM_015291924
- XM_015291932
- XM_015291936
- XM_015291953
- XM_015291960
- XM_015291980
- XM_015291988
- XM_015292274
- XM_015293332
- XM_015293756
- XM_015294043
- XM_015294053
- XM_015295800
- XM_015295808
- XM_015295814
- XM_015295822
- XM_015295825
- XM_015297322
- XM_015297435
- XM_015297488
- XM_015297491
- XM_015298090
- XM_015298091
- XM_015298092
- XM_015298875
- XM_015298876
- XM_015298877
- XM_015298878
- XM_015298904
- XM_015298905
- XM_015298907
- XM_015298908
- XM_015298909
- XM_015298910
- XM_015298911
- XM_015298912
- XM_015299096
- XM_015300047
- XM_015300048
- XM_015300386
- XM_416661
- XM_421181
- XM_421507
- XM_425806
